RING1 (Homo sapiens): relations recorded in curated interaction databases

RING1 interacts with ACADS (IntAct/BioGRID) [PMID 28514442, 33961781]; ACTL6B (BioGRID) [PMID 33961781]; ADGRG2 (HPRD) [PMID 12167701]; AIM2 (IntAct/BioGRID) [PMID 25665578]; ALG13 (BioGRID) [PMID 29395067]; AMY1A (BioGRID) [PMID 33961781]; AMY1B (BioGRID) [PMID 33961781]; AMY1C (BioGRID) [PMID 33961781]; APP (BioGRID) [PMID 21832049]; ATN1 (DIP) [PMID 25519132]; AUTS2 (IntAct/DIP/BioGRID) [PMID 25519132, 27705803]; B2M (IntAct) [PMID 28169297]; BCOR (IntAct/BioGRID) [PMID 16943429, 24981860, 26496610, 26687479, 27505670, 27705803 and 1 more]; BCORL1 (IntAct/BioGRID) [PMID 24981860, 27705803]; BMI1 (BIND/IntAct/BioGRID/HPRD) [PMID 9199346, 9858531, 12167701, 15386022, 16359901, 16751658 and 16 more]; BRD2 (BioGRID) [PMID 36736316]; BRD4 (BioGRID) [PMID 30554943, 32416067]; BSG (BioGRID) [PMID 28832687]; CASP6 (IntAct) [PMID 32814053]; CBX1 (IntAct/BioGRID) [PMID 24981860, 27705803]; CBX2 (IntAct/BioGRID) [PMID 10369680, 22325352, 24981860, 27705803]; CBX3 (IntAct/DIP/BioGRID/HPRD) [PMID 12004135, 17468742, 24981860, 27705803, 33961781, 35831314]; CBX4 (BIND/IntAct/BioGRID/HPRD) [PMID 9199346, 9858531, 12167701, 21282530, 22078878, 22325352 and 4 more]; CBX6 (IntAct/BioGRID) [PMID 21282530, 22325352, 24981860, 27705803, 33961781]; CBX7 (IntAct/DIP/BioGRID/HPRD) [PMID 14647293, 19636380, 20543829, 21282530, 27705803, 33961781].
RING1 interacts with CBX8 (IntAct/DIP/BioGRID/HPRD) [PMID 10825164, 20543829, 20601937, 21282530, 24981860, 25416956 and 3 more]; CENPA (BioGRID) [PMID 15009096]; CIC (BioGRID) [PMID 29844126]; CIT (BioGRID) [PMID 31586073]; CSNK2A1 (IntAct/DIP/BioGRID) [PMID 20543829, 25519132, 25852190, 27705803, 32707033, 33961781 and 3 more]; CSNK2A2 (IntAct/DIP/BioGRID) [PMID 23455922, 24981860, 25519132, 26186194, 27705803, 28514442 and 5 more]; CSNK2A3 (BioGRID) [PMID 36736316]; CSNK2B (IntAct/DIP/BioGRID) [PMID 20543829, 25519132, 27705803, 33961781, 35271311, 35831314]; CST1 (BioGRID) [PMID 33961781]; CST4 (BioGRID) [PMID 33961781]; CTBP1 (IntAct) [PMID 31041561]; CTCF (BioGRID) [PMID 36413948]; CUL4A (BioGRID) [PMID 35831314]; DCAF6 (BioGRID) [PMID 36688959]; DCAF7 (IntAct/DIP/BioGRID) [PMID 20543829, 25519132, 27705803, 33961781]; DDB1 (BioGRID) [PMID 35831314]; DHX38 (BioGRID) [PMID 35831314]; DMWD (IntAct) [PMID 32814053]; E2F1 (IntAct/BioGRID) [PMID 11583618, 27705803]; E2F6 (IntAct/DIP/BioGRID/HPRD) [PMID 11171983, 12004135, 17468742, 24981860, 27705803]; EED (BioGRID) [PMID 24457600]; EGLN3 (BioGRID) [PMID 26972000]; EHMT1 (BioGRID/HPRD) [PMID 12004135, 35831314]; EHMT2 (DIP/BioGRID) [PMID 17468742, 35831314]; ELAC2 (HPRD) [PMID 9199346].
RING1 interacts with EN1 (IntAct/BioGRID) [PMID 35140242]; EP300 (DIP/BioGRID) [PMID 25519132, 36413948]; ERG (IntAct/BioGRID) [PMID 27626314, 35140242]; FBRS (IntAct/DIP/BioGRID) [PMID 24981860, 25519132, 27705803]; FBRSL1 (IntAct/BioGRID) [PMID 27705803]; FBXO38 (IntAct/BioGRID) [PMID 21988832]; FEV (IntAct/BioGRID) [PMID 35140242]; FGA (IntAct/BioGRID) [PMID 28514442, 33961781]; FGB (IntAct/BioGRID) [PMID 28514442, 33961781]; FGG (IntAct/BioGRID) [PMID 28514442, 33961781]; FHL1 (BIND/BioGRID/HPRD) [PMID 12545215, 14999091, 15367343, 15710417]; FLOT1 (BioGRID) [PMID 33961781]; FLOT2 (BioGRID) [PMID 33961781]; FOXI1 (IntAct/BioGRID) [PMID 35140242]; FOXL1 (IntAct/BioGRID) [PMID 35140242]; FOXQ1 (IntAct/BioGRID) [PMID 35140242]; GATA1 (IntAct/BioGRID) [PMID 35140242]; GATA2 (IntAct/BioGRID) [PMID 35140242]; GATA3 (IntAct/BioGRID) [PMID 35140242]; GRSF1 (BioGRID) [PMID 32645484]; H2AC4 (BioGRID) [PMID 29386386, 33589814]; H2AC8 (BioGRID) [PMID 29386386, 33589814]; H2AX (IntAct/BioGRID) [PMID 24981860]; H2BC10 (BioGRID) [PMID 34079125]; H2BC3 (BioGRID) [PMID 27248496].
RING1 interacts with H2BC4 (BioGRID) [PMID 34079125]; H2BC6 (BioGRID) [PMID 34079125]; H2BC7 (BioGRID) [PMID 34079125]; H2BC8 (BioGRID) [PMID 34079125]; H3-3A (BioGRID) [PMID 36089195]; H3-3B (BioGRID) [PMID 36089195]; H3-4 (BioGRID) [PMID 20850016]; H3C1 (BioGRID) [PMID 36089195]; H3C10 (BioGRID) [PMID 36089195]; H3C11 (BioGRID) [PMID 36089195]; H3C12 (BioGRID) [PMID 36089195]; H3C2 (BioGRID) [PMID 36089195]; H3C3 (BioGRID) [PMID 36089195]; H3C4 (BioGRID) [PMID 36089195]; H3C6 (BioGRID) [PMID 36089195]; H3C7 (BioGRID) [PMID 36089195]; H3C8 (BioGRID) [PMID 36089195]; H4C1 (BioGRID) [PMID 30804502]; H4C11 (BioGRID) [PMID 30804502]; H4C12 (BioGRID) [PMID 30804502]; H4C13 (BioGRID) [PMID 30804502]; H4C14 (BioGRID) [PMID 30804502]; H4C15 (BioGRID) [PMID 30804502]; H4C16 (BioGRID) [PMID 30804502]; H4C2 (BioGRID) [PMID 30804502].
RING1 interacts with H4C3 (BioGRID) [PMID 30804502]; H4C4 (BioGRID) [PMID 30804502]; H4C5 (BioGRID) [PMID 30804502]; H4C6 (BioGRID) [PMID 30804502]; H4C8 (BioGRID) [PMID 30804502]; H4C9 (BioGRID) [PMID 30804502]; HAPSTR1 (BioGRID) [PMID 33660365]; HDAC1 (IntAct/DIP/BioGRID) [PMID 17468742, 26496610, 28514442]; HDAC2 (DIP) [PMID 17468742]; HDLBP (BioGRID) [PMID 36244648]; HECW2 (BioGRID) [PMID 24163370]; HNF1B (IntAct/BioGRID) [PMID 35140242]; HNF4A (IntAct/BioGRID) [PMID 35140242]; HNRNPH1 (BioGRID) [PMID 26760575]; HSPA1A (DIP/HPRD) [PMID 12167701, 20543829]; HSPA1B (DIP/HPRD) [PMID 12167701, 20543829]; HSPA5 (DIP/BioGRID) [PMID 20543829, 35831314]; HSPA8 (BioGRID) [PMID 35831314]; IFNAR2 (BioGRID) [PMID 35794827]; IGF2BP1 (DIP) [PMID 20543829]; JUN (IntAct) [PMID 25609649]; KDM2B (IntAct/BioGRID) [PMID 24981860, 27705803]; KDM5C (IntAct/DIP/BioGRID) [PMID 17468742]; KIF23 (BioGRID) [PMID 35831314]; KLF15 (IntAct/BioGRID) [PMID 35140242].
RING1 interacts with KLF3 (IntAct/BioGRID) [PMID 35140242]; KLF8 (IntAct/BioGRID) [PMID 35140242]; KMT2C (IntAct/BioGRID) [PMID 27705803]; L3MBTL1 (DIP) [PMID 17468742]; L3MBTL2 (IntAct/BioGRID) [PMID 24981860, 27705803, 28514442, 33961781]; LAMP2 (IntAct) [PMID 32814053]; LAMTOR2 (BioGRID) [PMID 33961781]; LAMTOR4 (BioGRID) [PMID 33961781]; LATS1 (BioGRID) [PMID 35941108]; LHX2 (IntAct/BioGRID) [PMID 35140242]; LHX3 (IntAct/BioGRID) [PMID 35140242]; LRRK2 (IntAct) [PMID 31046837]; MAX (IntAct/DIP/BioGRID/HPRD) [PMID 12004135, 17468742, 24981860, 27705803, 29028833, 35831314]; ME1 (BioGRID) [PMID 34965422]; MED23 (IntAct/BioGRID) [PMID 25281560]; MESP1 (BioGRID) [PMID 36413948]; MGA (IntAct/DIP/BioGRID) [PMID 17468742, 24981860, 27705803, 35831314]; MN1 (BioGRID) [PMID 31839203]; MOV10 (IntAct/DIP) [PMID 20543829]; MSLN (BioGRID) [PMID 33961781]; MTUS1 (IntAct/BioGRID) [PMID 27705803]; MXD1 (BioGRID) [PMID 29028833]; MYC (BioGRID) [PMID 29467282, 30415952, 36708875]; MYCN (BioGRID) [PMID 31856871]; MYOD1 (IntAct/BioGRID) [PMID 35140242].
RING1 interacts with NCOR1 (DIP) [PMID 17468742]; NFIX (IntAct/BioGRID) [PMID 35140242]; NFKBID (IntAct/BioGRID) [PMID 32296183]; NOS2 (BioGRID) [PMID 27623813]; NOTCH1 (IntAct/BioGRID) [PMID 23022380]; NUP93 (BioGRID) [PMID 35831314]; OGT (BioGRID) [PMID 32994395]; ONECUT1 (BIND) [PMID 14988562]; PAX6 (IntAct/BioGRID) [PMID 35140242]; PCBP2-OT1 (BioGRID) [PMID 27154519]; PCGF1 (IntAct/BioGRID) [PMID 16943429, 22325352, 22493164, 24981860, 26687479, 27505670 and 2 more]; PCGF2 (IntAct/DIP/BioGRID) [PMID 17936708, 19636380, 20543829, 20601937, 21516116, 22325352 and 6 more]; PCGF3 (IntAct/DIP/BioGRID) [PMID 22325352, 22493164, 24981860, 25519132, 27705803, 32296183]; PCGF5 (IntAct/DIP/BioGRID) [PMID 22325352, 22493164, 24981860, 25519132, 26186194, 27705803 and 3 more]; PCGF6 (IntAct/DIP/BioGRID) [PMID 12167161, 20543829, 22325352, 22493164, 24981860, 25519132 and 4 more]; PHC1 (IntAct/BioGRID/HPRD) [PMID 9199346, 12167701, 22325352, 24981860, 27705803, 28514442 and 1 more]; PHC2 (IntAct/DIP/BioGRID/HPRD) [PMID 12167701, 15386022, 20543829, 22325352, 24981860, 27705803]; PHC3 (IntAct/BioGRID) [PMID 22325352, 24981860, 27705803]; PIGR (BioGRID) [PMID 33961781]; PIK3R3 (IntAct/BioGRID) [PMID 18230642, 18624398]; PIP (BioGRID) [PMID 33961781]; PKHD1L1 (DIP) [PMID 20543829]; PLEKHA4 (BioGRID) [PMID 31091453]; PTEN (BioGRID) [PMID 31685992]; RAB6B (BioGRID) [PMID 33961781].
RING1 interacts with RAD21 (BioGRID) [PMID 36413948]; RAF1 (BioGRID) [PMID 36244648]; RB1 (BioGRID/HPRD) [PMID 11583618]; RBM14 (DIP) [PMID 25519132]; RBPJ (BioGRID) [PMID 35831314]; RECQL4 (BioGRID) [PMID 29229926]; RERE (DIP) [PMID 25519132]; REST (DIP) [PMID 17468742]; RNASEL (HPRD) [PMID 12167701]; RNF2 (IntAct/DIP/BioGRID/HPRD) [PMID 12167701, 12183370, 15386022, 16359901, 16943429, 17468742 and 9 more]; RSF1 (BioGRID) [PMID 35831314]; RYBP (IntAct/DIP/BioGRID/HPRD) [PMID 10369680, 16189514, 16943429, 17070805, 22325352, 24981860 and 12 more]; SCMH1 (IntAct/BioGRID/HPRD) [PMID 12167701, 24981860]; SHCBP1 (BioGRID) [PMID 35831314]; SKP1 (IntAct/BioGRID) [PMID 24981860, 27705803, 33961781, 35831314]; SMARCA5 (BioGRID/HPRD) [PMID 12167701, 35831314]; SMARCAD1 (BioGRID) [PMID 21549307]; SMC1A (BioGRID) [PMID 36413948]; SMC3 (BioGRID) [PMID 36413948]; SMG7 (BioGRID) [PMID 29395067]; SNAI1 (BioGRID) [PMID 24903147]; SNW1 (IntAct) [PMID 20467437]; SOX6 (IntAct/BioGRID) [PMID 35140242]; SP7 (IntAct/BioGRID) [PMID 35140242]; SPRED1 (IntAct) [PMID 32814053].
RING1 interacts with SRRT (BioGRID) [PMID 35831314]; SSRP1 (BioGRID) [PMID 35831314]; SUPT16H (BioGRID) [PMID 35831314]; TBP (IntAct) [PMID 20601937]; TBXT (IntAct/BioGRID) [PMID 35140242]; TEAD1 (IntAct/BioGRID) [PMID 35140242]; TERF1 (BioGRID) [PMID 20811636]; TERF2 (BioGRID) [PMID 20811636]; TFDP1 (IntAct/DIP/BioGRID/HPRD) [PMID 12004135, 17468742, 24981860, 27705803]; TIPARP (BioGRID) [PMID 35439318]; TLE3 (DIP) [PMID 25519132]; TLX1 (IntAct/BioGRID) [PMID 35140242]; TLX3 (IntAct/BioGRID) [PMID 35140242]; TOLLIP (BioGRID) [PMID 33545068]; TOP2A (BioGRID) [PMID 19956605]; TP53 (IntAct/BioGRID) [PMID 22907436, 29187402]; TRIM55 (IntAct/BioGRID) [PMID 31391242]; TRIM63 (BioGRID) [PMID 31391242]; TRIM67 (BioGRID) [PMID 36215168]; TULP3 (BioGRID) [PMID 33187986]; UBA1 (IntAct) [PMID 29187402]; UBC (IntAct) [PMID 20601937]; UBE2D1 (IntAct/BioGRID) [PMID 19549727, 19956605, 32296183]; UBE2D2 (IntAct/BioGRID) [PMID 19549727, 29643511, 32296183]; UBE2D3 (IntAct/BioGRID) [PMID 19549727, 33589814].
RING1 interacts with UBE2D4 (IntAct/BioGRID) [PMID 19549727, 32296183]; UBE2E1 (IntAct/BioGRID) [PMID 19549727, 28073915, 29187402]; UBE2E2 (IntAct/BioGRID) [PMID 19549727]; UBE2E3 (IntAct/BioGRID) [PMID 19549727]; UBE2K (IntAct/BioGRID) [PMID 19549727, 32296183, 32814053]; UBR5 (BioGRID) [PMID 27647897]; USP11 (IntAct/BioGRID) [PMID 20601937]; USP7 (IntAct/BioGRID) [PMID 20601937, 20800574, 26496610, 33849069]; VIRMA (BioGRID) [PMID 35831314]; WDR11 (BioGRID) [PMID 35831314]; WDR5 (IntAct/DIP/BioGRID) [PMID 22325352, 24981860, 25519132, 27705803, 33022573]; XPO1 (BioGRID) [PMID 26673895]; YAF2 (IntAct/DIP/BioGRID) [PMID 21516116, 22325352, 24981860, 25416956, 25519132, 27684187 and 5 more]; YY1 (BioGRID) [PMID 16624538, 35831314]; YY2 (BioGRID) [PMID 21530438]; ZBTB38 (BioGRID) [PMID 29490077]; ZC3H13 (BioGRID) [PMID 35831314]; ZDHHC18 (BioGRID) [PMID 30658672]; ZDHHC23 (BioGRID) [PMID 30658672]; ZFP42 (BioGRID) [PMID 21530438]; ZFP91 (BioGRID) [PMID 35831314]; ZG16B (BioGRID) [PMID 33961781]; ZIM3 (IntAct/BioGRID) [PMID 32296183]; ZNF608 (DIP) [PMID 25519132]; ZNF609 (DIP) [PMID 25519132].
RING1 interacts with ZRANB1 (BioGRID) [PMID 35944360].
RING1 is in a complex with BCOR (IntAct/CORUM) [PMID 14681455, 16943429, 22325352, 27568929, 33202645, 34680880]; BMI1 (IntAct/CORUM) [PMID 9199346, 12167701, 14681455, 15009096, 15386022, 22325352 and 8 more]; CBX2 (IntAct/CORUM) [PMID 12167701, 14681455, 22325352, 28087428, 34009336, 34680880]; CBX3 (CORUM) [PMID 15009096]; CBX4 (IntAct/CORUM) [PMID 9199346, 12167701, 14681455, 22325352, 26711500, 28087428 and 2 more]; CBX6 (IntAct) [PMID 14681455, 22325352, 26711500, 28087428, 29089522, 33202645 and 2 more]; CBX7 (IntAct) [PMID 14681455, 28087428, 33202645, 34009336, 34659360, 34680880]; CBX8 (IntAct/CORUM) [PMID 12167701, 14681455, 15009096, 28087428, 33202645, 34009336 and 2 more]; CENPA (CORUM) [PMID 15009096]; CENPB (CORUM) [PMID 15009096]; CENPC (CORUM) [PMID 15009096]; CENPH (CORUM) [PMID 15009096]; CENPI (CORUM) [PMID 15009096]; CENPK (CORUM) [PMID 15009096]; CENPL (CORUM) [PMID 15009096]; CENPM (CORUM) [PMID 15009096]; CENPO (CORUM) [PMID 15009096]; CENPU (CORUM) [PMID 15009096]; COBLL1 (CORUM) [PMID 15009096]; CUL4A (CORUM) [PMID 15009096]; DDB1 (CORUM) [PMID 15009096]; DHX38 (CORUM) [PMID 15009096]; E2F6 (CORUM) [PMID 12004135]; EHMT1 (CORUM) [PMID 12004135]; EHMT2 (CORUM) [PMID 12004135].
RING1 is in a complex with FBL (CORUM) [PMID 15009096]; FHL1 (CORUM) [PMID 14999091]; GJB3 (CORUM) [PMID 12004135]; HSPA1A (CORUM) [PMID 12167701]; HSPA5 (CORUM) [PMID 15009096]; HSPA8 (CORUM) [PMID 15009096, 16943429]; KDM2B (IntAct/CORUM) [PMID 14681455, 16943429, 22325352, 27568929, 33202645, 34680880]; KIF23 (CORUM) [PMID 15009096]; L3MBTL2 (CORUM) [PMID 12004135]; MAX (CORUM) [PMID 12004135]; MGA (CORUM) [PMID 12004135]; NUP93 (CORUM) [PMID 15009096]; PCGF1 (IntAct/CORUM) [PMID 14681455, 16943429, 22325352, 27568929, 33202645, 34680880]; PCGF2 (IntAct) [PMID 14681455, 22325352, 26711500, 28087428, 29089522, 33202645 and 4 more]; PCGF6 (CORUM) [PMID 12004135]; PHC1 (IntAct/CORUM) [PMID 9199346, 12167701, 14681455, 22325352, 26711500, 28087428 and 6 more]; PHC2 (IntAct/CORUM) [PMID 12167701, 14681455, 15386022, 22325352, 26711500, 28087428 and 6 more]; PHC3 (IntAct/CORUM) [PMID 12167701, 14681455, 22325352, 26711500, 28087428, 29089522 and 5 more]; PLPPR3 (CORUM) [PMID 15009096]; RACGAP1 (CORUM) [PMID 15009096]; RBPJ (CORUM) [PMID 14999091]; RNF2 (CORUM) [PMID 12004135, 12167701, 15009096, 15386022, 16943429]; RSF1 (CORUM) [PMID 15009096]; RYBP (IntAct/CORUM) [PMID 14681455, 16943429, 22325352, 27568929, 33202645, 34680880]; SCMH1 (CORUM) [PMID 12167701].
RING1 is in a complex with SHCBP1 (CORUM) [PMID 15009096]; SKP1 (IntAct/CORUM) [PMID 14681455, 16943429, 22325352, 27568929, 33202645, 34680880]; SMARCA5 (CORUM) [PMID 12167701, 15009096]; SRRT (CORUM) [PMID 15009096]; SSRP1 (CORUM) [PMID 15009096]; SUPT16H (CORUM) [PMID 15009096]; TFDP1 (CORUM) [PMID 12004135]; VIRMA (CORUM) [PMID 15009096]; WDR11 (CORUM) [PMID 15009096]; WTAP (CORUM) [PMID 15009096]; YAF2 (IntAct/CORUM) [PMID 12004135, 14681455, 22325352, 27568929, 33202645, 34680880]; YY1 (CORUM) [PMID 12167701]; ZC3H13 (CORUM) [PMID 15009096]; ZFP91 (CORUM) [PMID 15009096].